Organism: Danio rerio
Source: FishEnrichr library GO Biological Process GeneRIF
Set type: genes linked to the term through PubMed papers that mention both

Genes (9):
- wnt5b (wingless-type MMTV integration site family, member 5b)
- wwtr1 (WW domain containing transcription regulator 1)
- stat3 (signal transducer and activator of transcription 3 (acute-phase response factor))
- setdb2 (SET domain bifurcated histone lysine methyltransferase 2)
- cdc25b (cell division cycle 25B)
- her1 (hairy-related 1)
- gdf3 (growth differentiation factor 3)
- yap1 (Yes1 associated transcriptional regulator)
- ripply1 (ripply transcriptional repressor 1)

Gene list: axis elongation (GO:0003401)
